# positive regulation of T cell receptor signaling pathway (GO:0050862)

Organism: Mus musculus
Source: miEAA, GO Annotations indirect mature

microRNAs (36):
mmu-miR-466m-3p, mmu-miR-541-5p, mmu-miR-466o-3p, mmu-miR-324-3p, mmu-miR-1b-5p, mmu-miR-1195, mmu-miR-3082-5p, mmu-miR-466p-3p, mmu-miR-15a-5p, mmu-miR-291b-3p, mmu-miR-17-5p, mmu-miR-3106-5p, mmu-miR-425-5p, mmu-miR-24-3p, mmu-miR-466b-3p, mmu-miR-759, mmu-miR-3089-5p, mmu-miR-3475-3p, mmu-miR-5133, mmu-miR-546, mmu-miR-466c-3p, mmu-miR-876-5p, mmu-miR-202-3p, mmu-miR-149-5p, mmu-miR-9-5p,
mmu-miR-1199-5p, mmu-miR-5135, mmu-miR-301b-3p, mmu-miR-203-3p, mmu-miR-511-3p, mmu-miR-124-3p, mmu-miR-3077-3p, mmu-let-7b-5p, mmu-miR-3068-5p, mmu-miR-5114, mmu-miR-384-3p
